ALK (ALK receptor tyrosine kinase)
Homo sapiens, KEA3, PIPs library

Content: binding partners predicted by PIPs

Interacting proteins (9):
EGFR, GRB2, NR1H2, NR2F1, NR4A2, RARB, RARG, SOCS3, THRB
